thalamocortical tract
Mus musculus, Alliance of Genome Resources curated wild-type expression

Identifier: EMAPA:38256
Parent terms: is a nerve fiber tract
Aspect: anatomical structure

Genes expressed here (4):
- Cntn5 (contactin 5): (TS28, immunohistochemistry) PMID:28346043
- Gap43 (growth associated protein 43): (TS26, immunohistochemistry) PMID:21368052
- L1cam (L1 cell adhesion molecule): (TS27, immunohistochemistry) PMID:22821687; (TS26, immunohistochemistry) PMID:21368052
- Nefm (neurofilament, medium polypeptide): (TS26, immunohistochemistry) PMID:12379852
